Life stage: 131 min post first-cleavage Ce
Species: Caenorhabditis elegans
Database: WormBase development annotations
Description: The time period encompassing the 131st minute post first cleavage at 20 Centigrade with respect to Sulston's lineage tree.
Identifier: WBls:0000242
Parent terms: is a occurrent; is a C. elegans life stage occurring during gastrulation; part of gastrulating embryo Ce

Genes expressed at this stage: WBPaper00040986 (51):
aptf-4 attf-2 B0310.2 cdc-5L ceh-32 ceh-36 cnd-1 cwn-1 die-1 dve-1 egl-27 end-3 eor-1 F16B12.6 F38C2.7 glp-1 his-72 hlh-1 hlh-26 hmg-1.2 hmg-11 hnd-1 hsp-3 lin-13 lin-39
lir-2 lsy-27 med-2 mep-1 mml-1 nhr-2 nhr-25 nhr-57 pal-1 pes-1 pha-4 ref-1 sdc-2 sdz-28 sdz-38 sea-1 skr-8 sma-9 tbx-11 tbx-35 tbx-37 tbx-38 tbx-8 tlp-1 tps-2
ZK185.1
